# Nephron progenitor cell, Embryonic Kidney

Organism: Homo sapiens
Source: CellMarker 2.0
Tissue: Embryonic Kidney
Condition: normal

Marker genes (6):
- TMEM100 (transmembrane protein 100): experiment (PMID 31303547)
- SALL1 (spalt like transcription factor 1): experiment (PMID 31303547)
- SIX1 (SIX homeobox 1): experiment (PMID 31303547)
- CITED1 (Cbp/p300 interacting transactivator with ED-rich tail 1): experiment (PMID 31303547)
- ITGA8 (integrin subunit alpha 8): experiment (PMID 31303547)
- SIX2 (SIX homeobox 2): experiment (PMID 31303547)

Papers: Generation of Human PSC-Derived Kidney Organoids with Patterned Nephron Segments and a De Novo Vascular Network. Cell stem cell 2019 (PMID 31303547)
